Organism: Homo sapiens
Source: miEAA, NPInter mature

microRNAs (2):
- hsa-miR-514b-3p
- hsa-miR-513c-5p

microRNA set: ZNF839
